# GOMF_UBIQUITIN_LIKE_LIGASE_SUBSTRATE_ADAPTOR_ACTIVITY

Organism: Homo sapiens
Source: MSigDB 2026.2.Hs, GO molecular function

ubiquitin-like ligase-substrate adaptor activity

Members (168):
AMBRA1, ANKRD9, APPBP2, ARMC5, ARRDC1, ARRDC4, ASB1, ASB11, ASB15, ASB16, ASB18, ASB7, ASB9, AXIN1, BTRC, CCIN, CCNF, CDC20, CDK5RAP3, CRBN, DCAF1, DCAF12, DCAF13, DET1, ENC1,
ERCC8, FBXL12, FBXL17, FBXL19, FBXL2, FBXL21P, FBXL3, FBXL4, FBXL6, FBXL8, FBXO10, FBXO11, FBXO22, FBXO24, FBXO28, FBXO3, FBXO31, FBXO32, FBXO38, FBXO39, FBXO4, FBXO42, FBXO44, FBXO45, FBXO46,
FBXO48, FBXO7, FBXO9, FBXW11, FBXW4, FBXW7, FBXW8, FEM1A, FEM1B, FEM1C, FZR1, GAN, HERPUD1, IPP, IVNS1ABP, KBTBD12, KBTBD2, KBTBD3, KBTBD6, KBTBD7, KBTBD8, KCTD10, KCTD13, KCTD17, KEAP1,
KIF12, KLHDC1, KLHDC10, KLHDC2, KLHDC3, KLHL1, KLHL10, KLHL11, KLHL12, KLHL13, KLHL15, KLHL17, KLHL18, KLHL2, KLHL20, KLHL21, KLHL22, KLHL23, KLHL24, KLHL25, KLHL26, KLHL28, KLHL29, KLHL3, KLHL30,
KLHL32, KLHL35, KLHL36, KLHL38, KLHL4, KLHL40, KLHL41, KLHL5, KLHL6, KLHL7, KLHL8, KLHL9, LRRC58, LRRC75A, LZTR1, PAQR3, PCMTD1, PDCD6, PEF1, PRAME, PRAMEF1, PRAMEF10, PRAMEF11, PRAMEF12, PRAMEF13,
PRAMEF14, PRAMEF15, PRAMEF17, PRAMEF18, PRAMEF19, PRAMEF2, PRAMEF20, PRAMEF22, PRAMEF25, PRAMEF26, PRAMEF27, PRAMEF33, PRAMEF4, PRAMEF5, PRAMEF6, PRAMEF7, PRAMEF8, PRAMEF9, RAB40A, RAB40AL, RAB40B, RAB40C, RHOBTB2, SEL1L, SH3BGRL,
SKP1, SKP2, SMAD6, SMAD7, SOCS2, SOCS7, SPSB1, SPSB2, SPSB3, SPSB4, TNFAIP1, TRIM55, TRPC4AP, UBR4, VHL, WDR77, ZNRD2, ZSWIM8

Exact source: GO:1990756
